# fatty-acyl-CoA transport

Organism: Canis lupus familiaris
Source: Gene Ontology annotations
Aspect: biological process
Evidence codes: IEA electronic annotation

The directed movement of fatty acyl coenzyme A into, out of or within a cell, or between cells, by means of some agent such as a transporter or pore. Fatty acyl coenzyme A is an acyl group linked to 3'-phosphoadenosine-(5')diphospho(4')pantatheine (coenzyme A).

Genes annotated directly (1):
- ABCD1 (ATP binding cassette subfamily D member 1): involved in, IEA

Further genes annotated to more specific terms (2):
SLC25A47, SLC33A1

Identifier: GO:0015916
Synonyms: fatty acyl CoA transport; fatty acyl coenzyme A transport; fatty acyl-CoA transport
Parent terms: is a organophosphate ester transport; is a nucleobase-containing compound transport; is a thioester transport
Child terms with annotated genes: acetyl-CoA transport (2)
